Gene list: KG1
Species: Homo sapiens
Database: Harmonizome dataset CCLE Cell Line Gene Mutation Profiles
Description: A immortal human bone marrow-derived cell line cell that has the characteristics: Human acute myeloid leukemia. The variant subline (RCB1928 KG-1a) CD3-,CD13+,CD14-,CD15+,CD19-,CD33+ (Cell Line Ontology, CLO_0051560)
Set type: cell line
Association: gene-cell line associations by mutation of gene in cell line
Measurement: gene mutation by hybrid capture sequencing

Genes (98):
ABCA3, ADAM17, ADAM28, ADGRG4, AKAP12, AKAP9, ANGPTL4, AXIN2, BCL3, BCR, CARD14, CASP6, CEP43, CHD5, CLTCL1, CNTN6, COL1A1, CREB3L2, CREBBP, CYSLTR2, DYRK1A, EDN1, EPHA5, EPHA6, EPHB6,
ERCC3, ESR2, ETV1, FANCC, FGFR3, FLI1, FN1, FOXP1, GRIA3, GUCY2C, HAPLN1, IL1R1, ILK, ITGB8, JUN, KAT6B, KLK7, LNX2, LZTR1, MAF, MAML3, MAP3K1, MCL1, MLLT6, MSH6,
MYLK, MYO18B, NAV3, NCAM1, NCOA2, NCOA3, NEK6, NOTCH2, NPR1, NR1H2, NUDT10, NUP214, PAPPA, PAX3, PCM1, PCSK7, PDGFB, PGR, PIK3R1, PLCG2, PML, PRKCA, PRKD3, PRKDC, PTCH1,
PTK6, RANBP17, RARG, RASGRF1, RECQL4, RPS6KA5, SEMA5B, SLK, SMC2, SMURF2, STK31, TACC3, TEC, TESK1, TET1, TNFRSF18, TNRC6B, TP53, TP63, TRIM33, TTN, TYRO3, UBE3B
